Organism: Homo sapiens
Source: Harmonizome dataset HMDB Metabolites of Enzymes
Set type: metabolite
Association: protein-metabolite associations by manual literature curation
Measurement: association by literature curation

Genes (77):
- ABCB4 (ATP binding cassette subfamily B member 4)
- APOA5 (apolipoprotein A5)
- ARFGAP1 (ARF GTPase activating protein 1)
- ATP10A (ATPase phospholipid transporting 10A (putative))
- ATP10B (ATPase phospholipid transporting 10B (putative))
- ATP10D (ATPase phospholipid transporting 10D (putative))
- ATP11A (ATPase phospholipid transporting 11A)
- ATP11B (ATPase phospholipid transporting 11B (putative))
- ATP11C (ATPase phospholipid transporting 11C (ATP11C blood group))
- ATP8A1 (ATPase phospholipid transporting 8A1)
- ATP8A2 (ATPase phospholipid transporting 8A2)
- ATP8B1 (ATPase phospholipid transporting 8B1)
- ATP8B2 (ATPase phospholipid transporting 8B2)
- ATP8B3 (ATPase phospholipid transporting 8B3)
- ATP8B4 (ATPase phospholipid transporting 8B4 (putative))
- ATP9A (ATPase phospholipid transporting 9A)
- BDH1 (3-hydroxybutyrate dehydrogenase 1)
- CEPT1 (choline/ethanolamine phosphotransferase 1)
- CHKA (choline kinase alpha)
- CHPT1 (choline phosphotransferase 1)
- CLC (Charcot-Leyden crystal galectin)
- LCAT (lecithin-cholesterol acyltransferase)
- LPCAT1 (lysophosphatidylcholine acyltransferase 1)
- LPCAT2 (lysophosphatidylcholine acyltransferase 2)
- LPCAT3 (lysophosphatidylcholine acyltransferase 3)
- LRAT (lecithin retinol acyltransferase)
- LYPLA1 (lysophospholipase 1)
- LYPLA2 (lysophospholipase 2)
- MOGAT2 (monoacylglycerol O-acyltransferase 2)
- PCTP (phosphatidylcholine transfer protein)
- PCYT1A (phosphate cytidylyltransferase 1A, choline)
- PCYT1B (phosphate cytidylyltransferase 1B, choline)
- PEBP1 (phosphatidylethanolamine binding protein 1)
- PEBP4 (phosphatidylethanolamine binding protein 4)
- PEMT (phosphatidylethanolamine N-methyltransferase)
- PITPNA (phosphatidylinositol transfer protein alpha)
- PITPNB (phosphatidylinositol transfer protein beta)
- PITPNM1 (phosphatidylinositol transfer protein membrane associated 1)
- PITPNM2 (phosphatidylinositol transfer protein membrane associated 2)
- PITPNM3 (PITPNM family member 3)
- PLA2G10 (phospholipase A2 group X)
- PLA2G12A (phospholipase A2 group XIIA)
- PLA2G12B (phospholipase A2 group XIIB)
- PLA2G15 (phospholipase A2 group XV)
- PLA2G1B (phospholipase A2 group IB)
- PLA2G2A (phospholipase A2 group IIA)
- PLA2G2C (phospholipase A2 group IIC)
- PLA2G2D (phospholipase A2 group IID)
- PLA2G2E (phospholipase A2 group IIE)
- PLA2G2F (phospholipase A2 group IIF)
- PLA2G3 (phospholipase A2 group III)
- PLA2G4A (phospholipase A2 group IVA)
- PLA2G4B (phospholipase A2 group IVB)
- PLA2G4C (phospholipase A2 group IVC)
- PLA2G4D (phospholipase A2 group IVD)
- PLA2G4E (phospholipase A2 group IVE)
- PLA2G4F (phospholipase A2 group IVF)
- PLA2G5 (phospholipase A2 group V)
- PLA2G6 (phospholipase A2 group VI)
- PLB1 (phospholipase B1)
- PLCD3 (phospholipase C delta 3)
- PLD1 (phospholipase D1)
- PLD2 (phospholipase D2)
- PLD3 (phospholipase D family member 3)
- PLD4 (phospholipase D family member 4)
- PLD6 (phospholipase D family member 6)
- PLSCR1 (phospholipid scramblase 1)
- PLSCR2 (phospholipid scramblase 2)
- PLSCR3 (phospholipid scramblase 3)
- PLSCR4 (phospholipid scramblase 4)
- PLSCR5 (phospholipid scramblase family member 5)
- PLTP (phospholipid transfer protein)
- PNPLA6 (patatin like domain 6, lysophospholipase)
- PTDSS1 (phosphatidylserine synthase 1)
- SCGB1A1 (secretoglobin family 1A member 1)
- SGMS1 (sphingomyelin synthase 1)
- SGMS2 (sphingomyelin synthase 2)

Set: PC(20:3(8Z,11Z,14Z)/18:2(9Z,12Z))
Link: http://www.hmdb.ca/metabolites/HMDB08402
